STAT5B (signal transducer and activator of transcription 5B)
Homo sapiens, ChEA3 tissue library, adipose

Content: genes co-expressed with the factor in samples of this tissue

Co-expressed genes (300):
CBX7, EZH1, CRY2, SORBS1, MCAM, ARHGEF7, CAT, SNX1, FOXO4, SUN1, CD300LG, HLA-E, ABLIM1, MAN2A2, KLF11, ALDH2, EPAS1, C1orf115, GIMAP6, MFNG, MT-CO1, GIMAP8, PARM1, ESYT1, PALMD,
AQP7, ADGRF5, AIF1L, S1PR1, DIPK2B, MTURN, MAOA, DENND11, SNN, KAT2B, A2M, NDRG2, KCNIP2, DDHD2, EIF4E3, CHRDL1, PLIN1, CDH5, ADCY6, MT-ND4, TNIP1, IKBKB, NLRP1, AGO4, PECAM1,
TEF, MT-ND1, N4BP2L1, EFCAB14, ITIH5, RASSF3, SHE, MMRN2, SPARCL1, FLI1, CEP68, PHF10, TXNIP, CCDC69, DCAF8, ST6GAL1, ANKRD29, MTMR12, PRKCH, MTUS1, KLF8, CYYR1, BTNL9, FAXDC2, ENPP4,
GIMAP5, MAPT, DSG2, PDE2A, GPRASP1, TRARG1, PRKAR2B, SAP30L, EPB41L2, MT-CYB, MYCT1, CD34, PIK3CB, AFDN, MT-ND2, SH3BGRL2, MAOB, CARD8, EPHX2, SV2B, BCL2L2, DMTN, CALM1, F11R, FGD5,
POLI, DDX42, GYG2, CYP26B1, ECM2, GHR, TNN, ANKRD40, FAM107B, UBA2, GOLGA8N, ADGRL4, ZMAT1, MEOX2, GNAL, CTD-2224J9.8, GPIHBP1, ARHGEF6, ITPKB, MLLT6, EMCN, CD93, MYZAP, FHL1, RAPGEF3,
BCL2, EFNA1, LDB2, TMEM132C, RCSD1, ZNF204P, GPC3, TEK, FLT1, ATXN1L, CD46, TMEM37, NHLRC3, PFKFB3, LGALS8, KLHL3, LPAR6, PLAAT3, NIPSNAP3B, BHMT2, GATAD1, FOXJ3, POU6F1, CREBL2, CSDE1,
KDR, KHNYN, ACSS3, OGA, CCDC88C, RRAGD, ADAM22, PTGER3, SATB1, USP4, GABRE, MARK1, SLC29A1, CERT1, TSPAN15, MYOM1, SCN4B, EPB41L4B, AMY2B, PTPRM, MYO1C, ABLIM3, ERG, ANKRD10, STX16,
STX7, ANGPTL2, DDX17, NTRK2, NOTCH4, TACC1, ALS2CL, PRKCD, TNFSF10, TM4SF18, SLC60A1, SEMA3G, F8, LVRN, ITGB1BP1, PYGL, FREM1, SYNPO, SLC25A27, ARHGEF37, MT-ND5, SELENOP, C6orf141, TMEM50B, DUSP22,
KL, RHOQ, PCMTD2, CCDC50, JMJD7-PLA2G4B, CCDC85A, ZBTB14, CPED1, PRPF3, CA4, ECHDC2, PTPRB, EEF2K, CAPN11, FP325317.1, DCAF5, PER3, ADGRG1, SEC31B, ESAM, CD36, ARGLU1, CALCOCO2, APOL3, DYNC1LI2,
GOLGA8J, ARHGEF15, GNAI1, RBL2, TMEM150C, CPNE2, NEURL1B, PGM5, CACHD1, TAL1, INPP5K, SEC14L1, MGAT4A, CYRIA, PTPN18, PLEKHH2, HP1BP3, TMEM273, FBXW4, REV1, PHYKPL, MYLIP, PMEPA1, FNBP4, TENT4A,
ITM2A, ETS1, CYP4X1, ZNF704, NMNAT3, ALDH5A1, RNF180, HPS4, SOX7, PHLDB1, CRTAP, SETD3, ELMOD3, SLC19A3, JAM2, ROBO4, GPR160, RNF38, PCDHB4, GSE1, COG1, ELAPOR2, GAB3, SLC9A8, GOLGA8A,
ATG14, ITGA1, CTDSP2, GIMAP7, PHKA2, ZNF83, FAM124B, CNTNAP3B, ARHGAP27, GPRC5B, PAN2, RIMKLB, GLCCI1, NDRG1, SCUBE2, RAPGEF5, INPP5D, IRAG2, AC013461.1, GSAP, LRCH1, CLIC2, AHSA2P, CEACAM21, LNX1
